Compound: DOLUTEGRAVIR SODIUM
Species: Homo sapiens
Database: DGIdb

Targets (6):
- ABCG2 (ATP binding cassette subfamily G member 2 (JR blood group)): PharmGKB
- CYP3A4 (cytochrome P450 family 3 subfamily A member 4): PharmGKB
- CYP3A5 (cytochrome P450 family 3 subfamily A member 5): PharmGKB
- ERVW-4 (endogenous retrovirus group W member 4): inhibitor; ChEMBL
- NR1I2 (nuclear receptor subfamily 1 group I member 2): PharmGKB
- UGT1A1 (UDP glucuronosyltransferase family 1 member A1): FDA, PharmGKB
